Organism: Homo sapiens
Source: Harmonizome dataset GeneRIF Biological Term Annotations
Set type: biological term
Association: gene-biological term associations from literature-supported statements describing functions of genes
Measurement: association by literature curation

Genes (16):
- S100A9 (S100 calcium binding protein A9)
- TNFSF18 (TNF superfamily member 18)
- RETN (resistin)
- TNFAIP3 (TNF alpha induced protein 3)
- CD40LG (CD40 ligand)
- RO60 (Ro60, Y RNA binding protein)
- ST2 (suppression of tumorigenicity 2)
- TNFRSF4 (TNF receptor superfamily member 4)
- TNFSF13B (TNF superfamily member 13b)
- CHRM3 (cholinergic receptor muscarinic 3)
- S100A8 (S100 calcium binding protein A8)
- TNFRSF18 (TNF receptor superfamily member 18)
- IL33 (interleukin 33)
- SSB (small RNA binding exonuclease protection factor La)
- TNFSF4 (TNF superfamily member 4)
- TRIM21 (tripartite motif containing 21)

Gene list: pss
